TG(18:3(9Z,12Z,15Z)/22:6(4Z,7Z,10Z,13Z,16Z,19Z)/22:5(7Z,10Z,13Z,16Z,19Z))
Homo sapiens, Harmonizome dataset HMDB Metabolites of Enzymes

Link: http://www.hmdb.ca/metabolites/HMDB55348
Set type: metabolite
Association: protein-metabolite associations by manual literature curation
Measurement: association by literature curation

Genes (34):
APOA1, MGLL, APOA5, LIPG, CPT1A, LIPE, PNLIPRP2, PNLIPRP1, CETP, P4HB, MOGAT1, APOB, DGAT2, PNPLA3, PNLIP, LIPC, LIPF, CES1, CD36, LIPA, CPT1B, MOGAT2, SLC27A1, APOA4, PNPLA4,
DGAT1, APOC3, MOGAT3, CEL, PLB1, CPT2, MTTP, APOE, LPL
